microRNA set: CUGGGUA
Species: Homo sapiens
Database: miEAA, miRBase Seed family mature

microRNAs (1):
hsa-miR-6861-5p
